iModulon: Fermentation iModulon
Species: Escherichia coli K-12 MG1655
Database: iModulonDB, dataset modulome
Function: Fermentation-related hydrogenase/ethanolamine/lactate catabolism
Category: Energy Metabolism
Method: independent component analysis of an RNA expression compendium
Expression variance explained: 0.20%

Member genes:
- ldhA (b1380): D-lactate dehydrogenase [Energy production and conversion]
- atoB (b2224): acetyl-CoA acetyltransferase [Lipid transport and metabolism]
- ackA (b2296): acetate kinase [Nucleotide transport and metabolism]
- eutA (b2451): reactivating factor for ethanolamine ammonia-lyase EutBC [Amino acid transport and metabolism]
- eutH (b2452): putative inner membrane protein [Amino acid transport and metabolism]
- eutG (b2453): putative alcohol dehydrogenase in ethanolamine utilization [Energy production and conversion]
- eutJ (b2454): putative chaperonin, ethanolamine utilization protein [Amino acid transport and metabolism]
- hypB (b2727): hydrogenase isoenzymes nickel incorporation protein HypB [Transcription]
- hypC (b2728): hydrogenase 3 maturation protein HypC [Post-translational modification, protein turnover,and chaperones]
- hypD (b2729): Fe-(CN)2CO cofactor assembly scaffold protein HypD [Post-translational modification, protein turnover,and chaperones]
- hypE (b2730): hydrogenase maturation protein, carbamoyl dehydratase [Post-translational modification, protein turnover,and chaperones]
- dkgA (b3012): methylglyoxal reductase DkgA [Function unknown]
- frdB (b4153): fumarate reductase iron-sulfur protein [Energy production and conversion]
